# IgE responsiveness, atopic

Organism: Homo sapiens
Source: GenCC gene-disease validity submissions

Shown not to apply (2):
- IL4R (interleukin 4 receptor): no known disease relationship (unknown, Labcorp Genetics (formerly Invitae))
- MS4A2 (membrane spanning 4-domains A2): no known disease relationship (unknown, Labcorp Genetics (formerly Invitae)) PMID:10427478

Identifier: MONDO:0007817
